Gene list: Signaling of Hepatocyte Growth Factor Receptor(Mus musculus)
Species: Mus musculus (genes given as human orthologs)
Database: Harmonizome dataset WikiPathways Pathways
Link: http://www.wikipathways.org/instance/WP193_r69178
Set type: pathway

Genes (34):
- PXN (paxillin)
- RAP1B (RAP1B, member of RAS oncogene family)
- PAK1 (p21 (RAC1) activated kinase 1)
- RAP1A (RAP1A, member of RAS oncogene family)
- SOS1 (SOS Ras/Rac guanine nucleotide exchange factor 1)
- GRB2 (growth factor receptor bound protein 2)
- MET (MET proto-oncogene, receptor tyrosine kinase)
- MAP2K1 (mitogen-activated protein kinase kinase 1)
- PTK2 (protein tyrosine kinase 2)
- SRC (SRC proto-oncogene, non-receptor tyrosine kinase)
- RASA1 (RAS p21 protein activator 1)
- MAP2K2 (mitogen-activated protein kinase kinase 2)
- RAPGEF1 (Rap guanine nucleotide exchange factor 1)
- HRAS (HRas proto-oncogene, GTPase)
- FOS (Fos proto-oncogene, AP-1 transcription factor subunit)
- CRK (CRK proto-oncogene, adaptor protein)
- STAT3 (signal transducer and activator of transcription 3)
- PTPN11 (protein tyrosine phosphatase non-receptor type 11)
- MAP4K1 (mitogen-activated protein kinase kinase kinase kinase 1)
- CRKL (CRK like proto-oncogene, adaptor protein)
- ITGB1 (integrin subunit beta 1)
- JUN (Jun proto-oncogene, AP-1 transcription factor subunit)
- HGF (hepatocyte growth factor)
- ELK1 (ETS transcription factor ELK1)
- GAB1 (GRB2 associated binding protein 1)
- MAPK3 (mitogen-activated protein kinase 3)
- MAPK8 (mitogen-activated protein kinase 8)
- RAF1 (Raf-1 proto-oncogene, serine/threonine kinase)
- DOCK1 (dedicator of cytokinesis 1)
- PTEN (phosphatase and tensin homolog)
- PIK3CA (phosphatidylinositol-4,5-bisphosphate 3-kinase catalytic subunit alpha)
- MAPK1 (mitogen-activated protein kinase 1)
- PTK2B (protein tyrosine kinase 2 beta)
- ITGA1 (integrin subunit alpha 1)
